Transcription factor ii h - core complex (TFIIH-C)
Drosophila melanogaster, FlyBase gene groups

Identifier: FBgg0000357
Parent terms: subgroup of Transcription factor ii h holoenzyme (TFIIH)

Members (7):
mrn Tfb4 hay Xpd Ssl1 Tfb1 Tfb5
